Organism: Homo sapiens
Source: Enrichr library IDG Drug Targets 2022
Set type: protein targets of a drug or compound
Resource: https://drugcentral.org/

Genes (13):
ADRA1A, ADRA1B, ADRA1D, ADRA2A, ADRA2B, ADRA2C, DRD2, DRD3, HTR1A, HTR1B, HTR1D, HTR1F, HTR7

Gene list: Tamsulosin
